negative regulation of cerebellar granule cell precursor proliferation
Homo sapiens, Gene Ontology annotations

The process that stops, prevents or reduces the rate or extent of granule cell precursor proliferation.

Identifier: GO:0021941
Synonyms: down regulation of granule cell precursor proliferation; down-regulation of granule cell precursor proliferation; downregulation of granule cell precursor proliferation
Parent terms: is a regulation of cerebellar granule cell precursor proliferation; is a negative regulation of neural precursor cell proliferation
Regulates: negatively regulates cerebellar granule cell precursor proliferation
Aspect: biological process
Evidence codes: IEA electronic annotation

Genes annotated directly (1):
- SLC6A4 (solute carrier family 6 member 4): involved in, IEA
